Organism: Schizosaccharomyces pombe
Source: Gene Ontology annotations
Aspect: biological process
Evidence codes: EXP inferred from experiment; IBA biological aspect of ancestor; IC inferred by curator; IEA electronic annotation; IGI genetic interaction; IMP mutant phenotype

Genes annotated directly (17):
- cdc18 (MCM loader): involved in, IMP PMID:8521469
- cdc20 (DNA polymerase epsilon catalytic subunit Cdc20): involved in, IMP PMID:9605404
- cdt1 (DNA replication licensing factor Cdt1): involved in, IMP PMID:10766248; IGI with cdc18 PMID:11606752
- dpb3 (DNA polymerase epsilon Dpb3): involved in, IC
- drc1 (DNA replication preinitiation complex assembly protein): involved in, EXP PMID:11937031
- mcm2 (MCM DNA helicase complex subunit Mcm2): involved in, IBA
- mcm3 (MCM DNA helicase complex subunit Mcm3): involved in, EXP PMID:10770926; IBA
- mcm4 (MCM DNA helicase complex subunit Mcm4): involved in, EXP PMID:10770926; IBA; IEA
- mcm5 (MCM DNA helicase complex subunit Mcm5): involved in, EXP PMID:10770926
- mcm6 (MCM DNA helicase complex subunit Mcm6): involved in, EXP PMID:10770926; IEA
- mcm7 (DNA replication licensing factor Mcm7): involved in, EXP PMID:10770926
- mrc1 (claspin): involved in, IMP PMID:21518960
- orc5 (origin recognition complex subunit Orc5): involved in, IMP PMID:18414064
- pol1 (DNA-directed DNA polymerase alpha catalytic subunit POL1): involved in, IEA
- psf1 (GINS complex subunit Psf1): involved in, IMP (happens during mitotic S phase) PMID:19109429
- sld3 (DNA replication pre-initiation complex subunit Sld3): involved in, IMP PMID:12006645; IBA
- spb70 (DNA-directed DNA polymerase alpha subunit Spb70): involved in, IC PMID:15314153

GO term: mitotic DNA replication initiation
Any DNA replication initiation involved in mitotic cell cycle DNA replication.
Identifier: GO:1902975
Synonyms: DNA replication initiation involved in mitotic cell cycle DNA replication
Parent terms: is a nuclear cell cycle DNA replication initiation; is a mitotic cell cycle process; part of mitotic DNA replication
